Organism: Homo sapiens
Source: Enrichr library Rummagene signatures
Set type: gene sets mined from supplementary tables of open-access papers
Resource: https://rummagene.com/

Labelled down (214):
PSMD2, SMARCB1, TUBB4A, FZD2, WDR5, ERG, SUPT4H1, NFKBIB, UBA7, PLA2G10, NR1H4, MAP3K5, YWHAQ, MMP2, GCSH, RBM14-RBM4, SFPQ, RAB2A, ZNF219, ZBTB7A, RALA, SKP1, PSMB10, PTRH2, ERBB2,
PRLR, SYNPO, SMARCC1, INSM1, IFITM3, MYO1C, HMG20B, MNT, PINK1, NUP88, SAP18, SIX2, SSB, NEUROD1, FARSA, POLD1, MORF4L2, NEK4, PPRC1, E2F3, SOD2, USP16, PCSK1, RTF1, TGIF1,
IGF2, TICAM1, SIGMAR1, HNRNPR, HAMP, HNRNPC, HNRNPCL4, SYT13, OLFM1, TRIM25, RELA, NR1H2, RUVBL2, PIM1, TXNL1, TRPV4, SAFB, SAFB2, TFE3, SLC12A7, PKHD1, MPV17L2, HNRNPCL2, HSBP1, PRKAR1A,
GTF2IRD1, ENC1, LMO4, HNRNPUL1, YLPM1, NPNT, SNX6, TTYH3, TAF6, TP53INP2, POLR2H, ZC3H12A, TRADD, GSPT1, TCF3, SMARCA4, TADA3, H1-2, TCIRG1, DVL3, SNRNP70, HIF1A, PRSS3P2, ZNF704, SLC16A9,
TRIM32, SMO, SPOP, TAGLN3, TGIF2, MED12, PTPN22, IFITM1, MSX2, PRSS2, SRSF9, ERF, RAB6A, NFKBIL1, MICAL2, MYD88, PYHIN1, SMAD1, MNDA, RBM14, MAF1, PRRX1, SHROOM3, TNIP1, MECP2,
LEPR, PBX1, PIWIL2, NR5A2, RPS23, MMP11, RAB6C, NUP85, PAWR, SEMA3E, HAP1, NCOA4, HMGA1, CXXC5, TAPBP, TMEM203, PIH1D1, GRIN2A, LMNA, RBM15B, F2RL1, SMAD6, DNM2, PIP4P2, FLII,
MRTFA, ZNF880, MED1, SREBF2, GATA2, KCNS3, MCM3, EIF4G1, NOTCH3, NFE2L2, RASD1, IRAK1, SELENOT, PIGS, SPPL3, HSPA8, USP11, LSM14A, DDX5, NAA60, FRMD8, PPM1G, JUN, SLC9A1, RNF40,
RBM39, TRIM38, RHOG, HSF1, POLD4, NUCLEOLIN, EGLN2, IRF5, IARS1, SRPK1, SMG5, TANK, SLC4A2, HNRNPAB, SNCA, PSMD3, SNRPN, FRMD8P1, CX3CL1, PRSS3, PSMD7, LUC7L2, KCNH1, RUNX1, PRSS1,
SNURF, GREM2, GTF2H4, IRF7, RAB6D, RPS2, ESR1, PNRC1, ZNF207, INPPL1, E2F1, GHSR, RNF144A, HNRNPCL1

Gene set: PMC6547541-13059 2019 1713 MOESM2 ESM.xlsx-Betw DN-Unnamed 32
Study: PMC6547541
